Organism: Homo sapiens
Source: miEAA, NPInter mature

microRNAs (75):
hsa-miR-106a-3p hsa-miR-106b-3p hsa-miR-1185-5p hsa-miR-1197 hsa-miR-1227-3p hsa-miR-1244 hsa-miR-1252-5p hsa-miR-1258 hsa-miR-1264 hsa-miR-1321 hsa-miR-138-2-3p hsa-miR-154-3p hsa-miR-17-3p hsa-miR-18a-3p hsa-miR-18b-5p hsa-miR-1909-3p hsa-miR-193b-3p hsa-miR-2053 hsa-miR-20a-3p hsa-miR-20b-3p hsa-miR-218-1-3p hsa-miR-224-5p hsa-miR-25-3p hsa-miR-302a-3p hsa-miR-302b-3p
hsa-miR-302c-3p hsa-miR-302d-3p hsa-miR-302e hsa-miR-3065-3p hsa-miR-3163 hsa-miR-3202 hsa-miR-338-3p hsa-miR-33b-3p hsa-miR-363-5p hsa-miR-367-3p hsa-miR-371a-3p hsa-miR-372-3p hsa-miR-373-3p hsa-miR-4263 hsa-miR-4282 hsa-miR-4735-5p hsa-miR-512-3p hsa-miR-515-3p hsa-miR-519a-3p hsa-miR-519b-3p hsa-miR-519c-3p hsa-miR-519d-3p hsa-miR-519e-3p hsa-miR-520a-3p hsa-miR-520a-5p
hsa-miR-520b-3p hsa-miR-520c-3p hsa-miR-520d-3p hsa-miR-520d-5p hsa-miR-520e-3p hsa-miR-520f-3p hsa-miR-520g-3p hsa-miR-520h hsa-miR-524-3p hsa-miR-526b-3p hsa-miR-532-3p hsa-miR-541-3p hsa-miR-548t-5p hsa-miR-578 hsa-miR-6088 hsa-miR-636 hsa-miR-639 hsa-miR-655-3p hsa-miR-668-3p hsa-miR-7-2-3p hsa-miR-92a-1-5p hsa-miR-92b-3p hsa-miR-93-3p hsa-miR-941 hsa-miR-944

microRNA set: ATAD2
